Set: External Ophthalmoplegia
Species: Homo sapiens
Database: Harmonizome dataset DisGeNET Gene-Disease Associations
Description: Paralysis of the external ocular muscles. (Human Phenotype Ontology, HP_0000544)
Link: https://www.disgenet.org/browser/0/1/0/C0162292
Set type: disease
Association: gene-disease associations curated from genetic association studies
Measurement: genetic association by data aggregation from genome-wide association and other genetic association studies

Genes (37):
- ATXN3 (ataxin 3)
- BIN1 (bridging integrator 1)
- CHAT (choline O-acetyltransferase)
- DNA2 (DNA replication helicase/nuclease 2)
- DNM2 (dynamin 2)
- FRG1 (FSHD region gene 1)
- GH1 (growth hormone 1)
- LRP12 (LDL receptor related protein 12)
- LYRM7 (LYR motif containing 7)
- MFF (mitochondrial fission factor)
- MGME1 (mitochondrial genome maintenance exonuclease 1)
- MTM1 (myotubularin 1)
- MTMR14 (myotubularin related protein 14)
- MYF5 (myogenic factor 5)
- MYF6 (myogenic factor 6)
- MYH2 (myosin heavy chain 2)
- NPC1 (NPC intracellular cholesterol transporter 1)
- OPA1 (OPA1 mitochondrial dynamin like GTPase)
- POLG (DNA polymerase gamma, catalytic subunit)
- POLG2 (DNA polymerase gamma 2, accessory subunit)
- RNASEH1 (ribonuclease H1)
- RRM2B (ribonucleotide reductase regulatory TP53 inducible subunit M2B)
- RYR1 (ryanodine receptor 1)
- SALL4 (spalt like transcription factor 4)
- SCN4A (sodium voltage-gated channel alpha subunit 4)
- SDHA (succinate dehydrogenase complex flavoprotein subunit A)
- SDHAF1 (succinate dehydrogenase complex assembly factor 1)
- SDHB (succinate dehydrogenase complex iron sulfur subunit B)
- SDHD (succinate dehydrogenase complex subunit D)
- SELENON (selenoprotein N)
- SLC19A3 (solute carrier family 19 member 3)
- SLC25A4 (solute carrier family 25 member 4)
- SLC52A3 (solute carrier family 52 member 3)
- TK2 (thymidine kinase 2)
- TUBB3 (tubulin beta 3 class III)
- TWNK (twinkle mtDNA helicase)
- TYMP (thymidine phosphorylase)
